Gene set: regulation of synaptic activity (GO:0060025)
Species: Drosophila melanogaster
Database: FlyEnrichr library GO Biological Process 2018
Set type: genes annotated to a Gene Ontology biological process

Genes (15):
CG11155, clumsy, Dg, Ekar, GluRIIA, GluRIIB, GluRIIE, Grik, gsb, ppk11, ppk16, Rab3-GAP, rt, Sh, Shab
